Scomber japonicus: curated Gene Ontology annotations
Source: UniProt-GOA
Evidence codes: IDA direct assay; IEP expression pattern; ISS sequence or structural similarity

sarcoplasm (cellular component, GO:0016528)
- mb (Myoglobin): located in, ISS

calcium ion binding (molecular function, GO:0005509)
- P59747 (Parvalbumin beta): enables, IDA PMID:29215073

nitrite reductase activity (molecular function, GO:0098809)
- mb: enables, ISS

oxygen carrier activity (molecular function, GO:0005344)
- mb: enables, ISS

peroxidase activity (molecular function, GO:0004601)
- mb: enables, ISS

relaxation of muscle (biological process, GO:0090075)
- P59747: involved in, IEP PMID:16436146

removal of superoxide radicals (biological process, GO:0019430)
- mb: involved in, ISS
